Organism: Homo sapiens
Source: Gene Ontology annotations
Aspect: biological process
Evidence codes: IBA biological aspect of ancestor; IDA direct assay; IEA electronic annotation; IMP mutant phenotype; ISS sequence or structural similarity

Genes annotated directly (5):
- GLDC: involved in, IEA
- BAAT (bile acid-CoA:amino acid N-acyltransferase): involved in, IDA PMID:8034703
- SHMT2 (serine hydroxymethyltransferase 2): involved in, IDA PMID:25619277; IDA PMID:29180469; IMP PMID:33015733; IEA
- GLYAT (glycine-N-acyltransferase): involved in, IDA PMID:22475485; ISS; IBA
- SHMT1 (serine hydroxymethyltransferase 1): involved in, IDA PMID:24698160; IDA PMID:30035852; IDA PMID:38996576; IEA

Further genes annotated to more specific terms (5):
- AGXT2 (alanine--glyoxylate aminotransferase 2)
- HAO1 (hydroxyacid oxidase 1)
- AMT (aminomethyltransferase)
- AGXT (alanine--glyoxylate aminotransferase)
- GCSH

GO term: glycine metabolic process
The chemical reactions and pathways involving glycine, aminoethanoic acid.
Identifier: GO:0006544
Synonyms: glycine metabolism
Parent terms: is a proteinogenic amino acid metabolic process
Child terms with annotated genes: glycine biosynthetic process (5); glycine catabolic process (3)
